Disease: cerebral folate receptor alpha deficiency
Species: Mus musculus
Database: Alliance of Genome Resources disease annotations
Description: A vitamin metabolic disorder that has material basis in mutations in the folate receptor 1 (FOLR1) gene coding for folate receptor alpha (FRalpha), is located in the brain and is characterized by progressive movement disturbance, psychomotor decline, and epilepsy.
Identifier: DOID:0050719
Synonyms: cerebral folate deficiency; CEREBRAL FOLATE TRANSPORT DEFICIENCY; FOLR1-RELATED CONDITION; NCFTD; neurodegeneration due to cerebral folate transport deficiency
Parent terms: is a vitamin metabolic disorder; is a autosomal recessive disease; is a neuroaxonal dystrophy
Evidence codes: IEA electronic annotation

Associated genes (1):
- Folr1 (folate receptor alpha): implicated via orthology, IEA based on FOLR1 (Hsa)
